Disease: C3 Glomerulonephritis
Species: Homo sapiens
Database: DisGeNET, all sources
UMLS: C4055342
Class: Disease or Syndrome

Score below 0.1, mostly text-mined (7):
CFH, CFHR5, IGAN1, CFB, C3, CFI, MBL2
